Organism: Caenorhabditis elegans
Source: WormEnrichr library Coexpression Predicted GO Biological Process 2018
Set type: genes predicted for the term from their co-expression with genes already linked to it

Genes (180):
let-526, mep-1, unc-16, klc-2, unc-53, toca-1, mrp-6, hmp-2, cdh-3, ldb-1, unc-70, vps-50, cpna-5, efn-4, tub-2, hbl-1, par-1, vab-10, skn-1, kpc-1, unc-2, cpt-1, pifk-1A, F47G4.4, vab-1,
sup-37, cam-1, mapk-15, tol-1, egl-19, gcy-22, shn-1, nurf-1, let-711, vps-15, syd-1, madd-2, tln-1, nab-1, unc-116, bug-1, slo-1, unc-83, cls-3, daf-2, src-1, fzr-1, jmjd-3.1, sam-10, unc-26,
hipr-1, hpo-11, unc-5, ceh-44, tftc-1, coh-1, fmi-1, ajm-1, atgp-1, sma-9, cdh-4, zag-1, lrk-1, lgl-1, hecd-1, che-2, set-16, wnk-1, syg-2, trr-1, syg-1, cmtr-1, lrp-2, sax-7, let-765,
vab-3, zfh-2, syd-2, pad-1, jnk-1, unc-34, spc-1, cbp-1, nhl-2, ebax-1, gid-2, M04F3.5, zfp-1, snf-1, jac-1, plx-2, B0198.3, plx-1, sax-2, egl-4, sax-3, csk-1, unc-40, mrck-1, egl-46,
dlg-1, unc-33, unc-79, prp-8, aex-3, rpm-1, mnk-1, clr-1, let-363, mel-11, daf-19, hmp-1, agef-1, lin-36, hif-1, lin-13, che-3, osm-1, nxf-1, egl-27, crb-1, gpb-1, sor-1, ark-1, sma-1,
plc-1, rme-8, dys-1, gck-4, snx-27, dep-1, ten-1, lat-1, hmr-1, unc-32, vps-11, W07E11.1, egl-10, pat-3, tbc-14, egl-30, gex-3, hgap-2, pac-1, ddr-1, unc-14, ptp-3, unc-73, smp-1, exc-7,
tat-5, ssl-1, ogt-1, daf-8, hlb-1, afd-1, rabx-5, apa-2, snf-6, phka-1, mig-10, F14B4.1, lin-17, dhhc-8, magi-1, phkb-1, aat-3, clec-78, ama-1, unc-44, rbc-1, rin-1, epg-5, tbc-9, cfi-1,
piki-1, pezo-1, etr-1, lin-59, zoo-1

Gene set: regulation of endocytosis (GO:0030100)
